Organism: Homo sapiens
Source: CellMarker 2.0
Tissue: Peripheral blood
Condition: T cell large granular lymphocytic leukemia

Marker genes (5):
- CCL4 (C-C motif chemokine ligand 4): experiment (PMID 35411050)
- CCL5 (C-C motif chemokine ligand 5): experiment (PMID 35411050)
- FCGR3A (Fc gamma receptor IIIa): experiment (PMID 35411050)
- FOS (Fos proto-oncogene, AP-1 transcription factor subunit): experiment (PMID 35411050)
- IFNG (interferon gamma): experiment (PMID 35411050)

Cell type: T cell large granular lymphocytic leukemia cell, Peripheral blood, T cell large granular lymphocytic leukemia
Papers: Single-cell characterization of leukemic and non-leukemic immune repertoires in CD8 + T-cell large granular lymphocytic leukemia. Nature communications 2022 (PMID 35411050)
